cellular oxidant detoxification (GO:0098869)
Mus musculus, miEAA, GO Annotations indirect mature

microRNAs (11):
mmu-let-7b-5p, mmu-miR-223-3p, mmu-miR-26a-5p, mmu-miR-297a-5p, mmu-miR-3082-5p, mmu-miR-324-3p, mmu-miR-335-3p, mmu-miR-342-3p, mmu-miR-377-3p, mmu-miR-466l-3p, mmu-miR-496a-3p
